# H3K9me3 myotube hg19

Organism: Homo sapiens
Source: Enrichr library ENCODE Histone Modifications 2015
Set type: genes marked by a histone modification in a cell type, from ChIP-seq
Resource: http://genome.ucsc.edu/ENCODE/downloads.html

Genes (1999):
SELENOO PCDHA11 DACH2 LOC402160 AMIGO1 SCNN1B ARHGEF11 TRPM2 URB1-DT LOC100506195 ZNF736 XKR3 RPS26P11 MIR3115 CYYR1 PGC FBXO44 LOC157381 COLGALT2 SNORD114-10 VSIR ZNF527 RIMS4 SLC6A17 LOC100128811
LOC440173 LOC100132707 PABPC3 SC5D PIGG CFAP77 FAM135B ZNF133 CBR1 ANTXR1 ADGRD2 KIR3DX1 NR2E1 LITAF POM121L2 PCDHB4 RPF1 TRIM44 EML4 PLEKHG4B MKRN3 SLC34A2 SNORD114-31 KRTAP19-7 SRD5A1P1
ATXN1 PAXX NACA2 KRT39 TTTY11 LRRN2 GPR171 SNORD114-27 PCDHB14 RESP18 GOLGA5 PTPRN2 DNAJC11 SEC14L6 SLC25A18 SNORD114-12 MIR4279 MIR29B2 MKX PCDHA2 MIR101-1 CACNG2 LAYN VWA3B ZNF569
TEX22 MAOB CTNNA2 SCN4B MRGPRG-AS1 PAX3 SLED1 TMEM214 LYPLAL1 LAMTOR5 MAPT GABRG3 SNORD114-16 LAPTM5 LINC03103 FAAH CBFA2T3 FHL3 KRT72 H2BC7 RFPL3 SMPX BOK SFTPD MIR3152
ZBTB43 ZNF32-AS3 LRG1 MIF-AS1 RNASE13 LOC100128023 LHX4 JAKMIP1 BCL6B LOC100128054 ADRB1 ALDH3B2 LOC100270804 FBLN2 ICOS MIR2052 FLJ90757 UPB1 LOC100507391 ARID3C LOC283710 STK38L CYP3A4 MIR504 HENMT1
FBLL1 ZNF84 SEPTIN4 GPR143 SVEP1 NCR2 FST OR10H3 FAM110C ELOA3BP MIR99A LOC728558 ZNF792 RPL29P2 SPATS2L MIR337 IFFO2 NR1I2 LOC653712 DGKG NIBAN3 MIR204 NUAK1 RBMY1F UTP23
PCDHA4 ABCC12 RBM11 LOC348761 CDIP1 MAB21L2 NPHP3-ACAD11 SFI1 A2M C10orf88 PCDHAC1 ZNF773 SPATA3 MIR1295A LOC100288079 TM4SF19 TMEM176B LOC100506895 THBS4 ZNF630 RAMAC NPTX2 IGFL1 R3HCC1L ZNF518B
OR14C36 MIR2110 TNFSF9 CHEK2P2 FN3K C2orf76 GAA SP5 MGA TSPEAR-AS1 MIR3668 LOC650226 VEGFA FBP1 TRPC4 NEFM MYH11 SUN1 C10orf53 MIR548D1 MMP8 REG1B SYPL2 CIMIP6 KIF2B
LOC152024 ZNF782 PSMB2 HLX PSAT1 LOC285954 TAFA5 LOC284412 MAP6 KLKB1 PPIE SYT2 TCF21 PRUNE2 MIR203A KRTAP19-2 LOC255512 APBA2 GNB5 NAXD MIR935 WNK4 ZNF285 LOC255654 LOC283553
KRTAP19-5 PCDHB2 LOC339166 H2BC9 MIR3151 LOC401463 LOC284379 SEMA6D ZNF732 MAMDC2 BET1 TMEM176A NPFFR1 NUP58 MRFAP1L1 ZNF570 SFSWAP SPIDR SLC22A15 PCDHB11 TBX20 VWCE MIR3977 POU3F4 ZNF418
SYCP1 PSMD9 ZNF229 IKZF3 HTR1B PCAT1 OPALIN EIF4E1B SBF1P1 SMDT1 WNT1 OR2F2 SLC22A7 DGCR8 LOC100506305 ZNF790 ZNF226 NEDD9 TUBG2 SPATA31D3 ATP7B OR4D5 LOC100506207 SCIN ZSCAN1
ZNF683 REC114 GRK7 ECRG4 ZNF844 LOC285819 FRG1BP OR1Q1 IFNA4 SLC22A12 SNORD115-9 MIR4301 KRTAP19-6 PHF2P1 XDH LOC100286922 SNORD113-2 DDX19B BDH1 PGBD5 FLJ45079 SLC22A17 RTL5 LOC375196 TTYH1
NIPAL2 LOC100507651 CPM IL33R OR10Q1 PTPDC1 LOC100505964 LOC388499 ZBTB44 SCUBE3 ZNF665 MTPN RBM44 TERC HK3 CHURC1 OR1K1 MIS18BP1 SASH3 H3C7 SNORD116-29 MIR3170 SPATA31D5P C22orf31 ZNF280D
GPR65 ACTRT1 PLPP6 PIP5K1B VPREB1 MYZAP ACTN1 ZFP3 SNORD109B PRDM14 COL18A1 MIR3150B CNR1 ATP6V1E1 MIR3146 LOC284408 TMEM8B TTTY16 RDH16 C8orf74 MIR548AI MIR519B LOC147093 LTF TMEM252
ADGRG5 PNLIPRP1 GSPT2 NHLRC1 SNX18 HPCA POM121L12 AARD HS6ST2 OR1J2 POTEH PCDHA7 CACNG3 FZD7 SNORD113-5 DEFA6 KLHL35 MIR335 EEPD1 MIR548F3 MIR663B H2AC8 LOC79015 ABHD1 ZNF321P
LUC7L2 TTLL10 SH2D7 LOC100500773 LIPK DNAL4 MEOX2 MIR3687 ZNF829 GNAI1 SOD3 MINDY3 LRFN5 ZNF814 SPEM1 SLC10A4 OR1L1 KCNG3 N4BP3 SNORD116-5 OR2L13 SNORD113-9 ADCY7 H4C6 FOXA2
GPR55 EPB41L4A-AS1 TMEM51-AS1 LOC116437 SPTBN1 C14orf39 MIR3690 ZNF486 COL21A1 LOC284801 CYP2D6 PCSK9 LYPD3 LONRF2 MEP1A LRRK1 SOX2 SNORA65 PAX1 ZNF548 IL1RAP SPMIP5 MIR3616 LOC100506050 GLT6D1
PTGES MIR3201 MIR129-2 C15orf40 RTL9 MROH7 CRHBP LOC649133 LINC00479 HDHD5-AS1 GRAMD2B LECT2 N4BP2L2 LOC285484 RHBDD1 MIR29C PAQR5 MYCBP2 CSF2RA LOC340113 MIR4457 KCNJ9 LYZL6 OR10V1 MIR4264
LOC388946 GP1BB IL22RA2 ARHGAP20 FOLR2 REG3G MIR3167 KLF14 ARHGEF16 ZNF793 FRG2C HAO2 MIR561 FPR3 MCTS2 MIR300 FPR1 MIR4260 PRAC1 PCDHB1 GPR83 RAB3GAP2 BAIAP2 HAS2-AS1 NBPF1
LOC154860 PRSS42P LRRC1 LOC100631378 TMCO5A SLC16A7 LOC100506172 LOC286370 RFX6 CDC27 ZNF544 WNT6 EDN1 TRABD NTF3 TSPYL5 PARP6 NLRP6 LOC100132273 LOC100506409 RNF20 SLITRK5 SLC35F1 IL10RA RBP7
DCAF12 TBC1D21 CDKN1A LZTFL1 LOC100128531 MIR30B CRLF2 ZIC2 HSPA2 CEP78 MIR4532 OR2Y1 LYSMD4 NRG3 CADPS STRA6 SCARNA7 PCDH10 LOC100130264 KIRREL3 MARK2P9 WDR36 ARHGAP39 TMPRSS5 PDCD1LG2
SIDT1 VPS26C SNORD115-4 HYDIN CCL21 SHANK1 PARVB ZNF813 SREBF2 SPATA31D4 LOC201617 MRPS23 LOC389458 ATP9B SHANK3 DKK3 LOC282980 CTSE HLF SNORA59A DOC2B SNORD114-26 GPR183 DSP MIR2116
SNORD114-18 TNP1 TGFBR2 MIR663A RPL34 OR1L4 SLC66A1LP PLGRKT RTP1 YPEL3 RNASE11 SNORD116-2 HTR1D LOC645949 GADL1 KLHL31 KRTAP9-2 LOC100288077 GNGT2 TTC29 NETO1 B4GALNT2 EOMES DCP1B AMBP
NEK3 HOXD9 LOC285692 APOL5 LOC643802 BPIFB2 SPHAR ZNF529 ROR2 IGFN1 FBXO41 DSC3 TESPA1 LEMD1 GNAZ ENDOU ZSCAN32 RNF130 ZNF461 EGOT NOD2 ZNF761 COL3A1 SUSD1 ARHGEF40
RIC3 FLJ46257 RPN1 FANK1 H3C12 C20orf202 COL4A5 WFDC11 KBTBD13 CECR7 CCDC150 LRRN1 DNAH5 FAM181B MIR23B WBP2NL FSHR CIDEB SHANK2 LACTB CDC50CP NCAM2 SP8 FOXA1 KBTBD12
TMEM215 SSTR1 LY6H TRABD2A SNORD114-24 CR1L EMX2 LRRC2 RFLNA MTMR7 LTBP2 MIR4275 EVX1 GCK MIR1178 PRR23A LOC644248 WNT3 ALDH4A1 SOX14 FLJ35024 APEH OR9G1 TAS1R2 ZNF717
RASGEF1A SEC61G ANKRD26P3 KRT5 PARVA IFNA7 LOC646214 GCA SCN10A NTPCR LOC728723 PAX7 SNORA5C RASD1 RNF175 HYI CTXN3 SNORA5A SLC25A48 GRIN3A KRTAP1-5 UBL4B ZNF776 ZNF90 ENHO
BSX LOC339894 FEM1C RUSF1 LFNG NTN1 ZNF471 ADGRG6 GPR27 LHX8 IRAG2 IL10RB MIR4254 PODXL2 ZNF174 GPR158 LOC286114 LINC01551 MEI1 MMP3 SCG3 MIR551A AFG3L1P LOC643770 OR11L1
FOXD2-AS1 SRP19 IFNA6 UBE2E2 ZNF324B ZNF382 AJAP1 ZNF295-AS1 ACTN2 ZNF420 ASB18 EML6 PHYKPL MAIP1 ROPN1 ZNF112 IQSEC1 INA NR2E3 CST11 ARHGAP25 HK2 TGFB1I1 PFDN4 BCRP2
TMEM51 LINC01555 PCDHA10 PRMT8 EPPIN NACA4P ENTPD8 ALX4 ACOT12 OR10A3 GPR21 ZNF737 THNSL2 LINC00111 LOC100132781 SNORD114-11 ZSCAN4 RNLS ANKRD34B TFF3 FOXD3 LOC100379224 LOC100507423 SLC7A14 CLDN10
LOC285593 NLRP10 LOC100130581 SGCE LOC100132526 RNASE12 ZNF137P MIR1301 ZFP82 TUBGCP3 DSCR4 NLRP5 FA2H CPSF4L CRACD BNC2 FAM241B OTP FAM228A OR1L8 LOC653486 SIRPD TMEM71 CDKL2 AFF2
EXOC3L2 ZSCAN12P1 FHAD1 KL CEP41 PCDHA6 DDX3Y SNCA MIR3141 MIR4520-1 ZNF75A GBX2 RPSA2 NGDN PTGS1 CXCR6 SDR9C7 NKAPL AIFM3 OR1L3 CEP63 LILRB4 PAK5 GNA14 H3C4
RPS6KA3 SH3RF2 FRY ARHGAP22 MYH7B AMOTL1 LOC494127 NHERF2 GALR1 C3orf18 LOC339788 MTUS2 MIR4278 COL4A6 PAX6 SNORD113-4 TRIML1 NUDT9P1 TM4SF4 PNPLA4 GASK1A BANF2 ONECUT2 FAM107B TMPRSS2
IL36R FLJ32063 GPR6 LOC100130386 PCDHA5 EVX2 LOC284788 NTSR2 TBC1D3F KDM3B TTC14 VIPR1 DUSP22 LOC730755 OTX1 FOXG1 MAST4 TMC1 MIR3122 FABP6 STPG2 CLEC14A MIR30E FBXO39 SPATA18
POMC ENO4 TUG1 ADRA1D RFPL2 FMC1 OR1J1 SNORD114-21 ANO2 ESRRG SNORD113-7 PELI1 SLC26A9 MIR1179 BCL11B WFDC2 MIR4772 RPRM SPESP1 HDAC9 ADRA2A MIR196A1 TMEM170B MIR4299 H3C6
NPNT LOC283624 ZNF835 MIR548H4 SNORD114-13 TMEM229B MIR4280 LILRA1 MIR4308 BARHL2 OR2Z1 MIR4281 LORICRIN MIR4253 ZNF816 LOC100287792 TDRD9 DOCK2 SNORD115-5 PCDHA13 ADAMTSL3 H2AJ WHRN LOC1720 ARFGEF3
TMEM45B RBP1 PENK LOC400548 MIR520B NRBF2 GRIK2 MIRLET7B LOC283392 NEFH TMPRSS4 PCDHA12 LOC100128977 MRPS14 SNORD114-23 GPR139 SNORD114-20 FSIP2 HDHD5 CIART MIR3150A ZNF223 BATF HDAC7 ADNP2
SNORD12 PLPP7 CYP7B1 LOC643723 NDUFS4 LINC00612 MSL3B HOXD3 PCDHAC2 KYAT3 HMCN1 KIAA1210 MIR3169 LOC286367 NOS3 DEK TBC1D30 TBC1D3 PCP4L1 INMT CYRIA MIR4291 HCCS PCDHB3 RPS7P5
ANKRD18DP QRFPR FGF10 PTRH1 LOC441666 CSDE1 DPP6 MST1P2 KCNC3 AMOTL2 GJC3 RCVRN SLC7A10 GRIK1 JDP2 CIDEA MYO1H NCMAP IMPACT PNPO BTNL8 PLEKHA5 LINC00588 LOC100132215 TBL1Y
TRIM71 MTSS1 SLC16A14 KHSRP HSPA12B LRIG1 DLX6-AS1 LINC00112 ARHGAP40 ZNF749 KRTAP9-3 ZBTB20-AS1 ZFP41 METTL8 ST8SIA6 SGPP2 ATF4 TIGD7 GLB1L3 CFAP91 ATG4B CACNG1 WNT2 MIR30D WDR93
IL22RA1 IQGAP2 ZNF556 SLC2A8 MIR4263 HRH2 ST8SIA1 SRCIN1 NRBP2 GSX1 ZFP36L1 TDRD5 CALCB SCN5A SLC16A4 ID2B SNORD116-6 RSPO4 L1TD1 SNORA5B C2CD4B MIR548F5 MORC2 ACTG1 RGS1
DHX40 PTPRZ1 ALDH1A2 NOX5 PSMB7 IGF1 WFDC12 CHGA GNAL MAPRE3 MIR3945 KHDRBS2 SYT9 CH25H PIMREG KAZN RBP2 LSM14B CETN1 ZFYVE28 ISL2 USP9Y HPVC1 CYP3A5 AMN
EFEMP1 NAPSB ADAMTS5 FGL1 DSCAM-AS1 LOC388942 NOSTRIN HOXB13 MIR3126 RNU5E-1 TPRX1 MIR4776-1 PI3 ZNF235 CTXN2 USP44 MIR208A FETUB ROCK1P1 LGI4 PJA1 KCNJ16 STYXL2 HLA-DPB2 LOC90246
PLPPR1 ARHGAP42 SNORA47 GEM RFPL1 ZNF805 C1RL-AS1 LINC00323 MIR3131 C22orf23 SNORD115-7 KRTAP10-8 AKAP11 DIRC1 NTRK2 FSTL5 HDC CCIN FAM181A-AS1 ALKBH3 GRIN1 PCDHA8 MIR4420 PAX9 MIR4258
KCND2 GRHL3 OR10W1 VSTM4 SNORD114-30 MPO LRAT TTTY10 CYTL1 RBMXL1 LGI1 PARM1 GPR50 MIR23C BCORP1 RNF32-DT SEC61B PSMB6 THEM4 TNP2 FAM181A ART1 JPH4 TJP3 FYB1
H2AC7 ZNF837 AGGF1 LCE3E LOC400238 KCNS2 IFNA2 FGD3 SP140L ATP4B MRPS33 ALPL ZNF663P BMP6 LILRP2 NAV2-AS4 LOC285000 MIR4520-2 LOC283663 ZNF44 CYP46A1 LGI2 THSD4 BAALC-AS2 MIR3121
CTAGE1 MIR3973 WNK2 NAA35 LINC02716 BPIFB4 SNORD139 SLC6A5 ASGR2 SNORD83A TOX2 SIRPB1 FLACC1 DMRT3 DHCR7 NKX2-8 WNT4 LINC00487 ZNF781 LNX1 CIMIP2C CER1 OR1L6 TGM5 THBS1
OLIG2 MLLT10P1 GPNMB BHLHE23 SKOR1 GPR37 DIO3 LOC100128787 COL25A1 LINC00460 ANGPTL2 KRTAP9-1 SLN EIF2AK4 EPHA8 FLJ36000 GPR25 LOC286359 PARVG DIRAS3 ARMC9 CRMP1 ZNF132 SOSTDC1 ZNF257
SYCP2L SNX29P2 VTCN1 MIR4776-2 DLX6 ZNF610 METTL21C RAPGEF5 OR13G1 CCDC166 SPTBN5 MIR3942 ANO5 MIR3667HG MGP LYPD6B PACSIN2 H2BC8 CNTFR IFNA5 LOC100505967 COMP BARX2 GALNT9 CDC50B
SERPINB12 DRC7 CCDC185 ZNF518A UBE2Q1 LINC02393 DMRT2 BPIFA2 IFT88 VAV3 LINC00421 UTY RANBP17 LRFN2 LOC641518 ZFR2 LOC100507206 IGFL2 ANKRD54 TMPRSS12 MUCL3 TTTY18 RIPPLY2 NEDD8 COX6A2
LINC00589 PRAC2 CLSTN2 PICSAR ZPBP2 MRGPRD TMEM207 SLC35B3 PPBP ADAMTS20 FGF7 PCBD1 LOC100128993 FAT2 LINC00596 CAPN8 LOC283731 OR13J1 LOC100128675 LOC100270746 SAA4 LOC100507055 REEP3 AARS2 ZMYM6
NAF1 LOC100128946 ALDOB P4HA3 DIPK1C COQ8A MIR4272 URB1 H1-1 PTPRF CHFR CYP3A43 MIRLET7D RNF32 SNORD115-3 LOC100128714 H3C1 POU4F2 TIPE3 FLJ43826 GRPR UBE4A GPR78 LOC642236 CASC16
MIR298 ASMTL-AS1 OR5B3 OR1N1 SNORA28 OR2C3 ARHGEF37 MROH7-TTC4 SNORD115-6 MIR3194 PCDHGB8P CCDC174 MIR3148 DUSP1 ZNF19 TMEM202 MEIOC LOC728175 OR2S2 PCDHA1 IL9R CIMIP4 LOC283143 LOC440518 BCL2L10
RGS7BP MIR4289 CFAP92 PPP1R2C LOC100505716 PLN PCDHGC5 ZFP42 OR1F1 ADORA2A-AS1 GH1 FAM174B OR5J2 OTOP1 MIR3147 OR8D1 IGFL4 MCF2L-AS1 EDNRA LINC00955 EFCAB10 HS3ST2 ELOVL2 EIF5A2 ZNF846
GALNT15 NEK6 KIR3DL1 MIR3125 GKN2 DEFA4 CAPN3 ABHD2 CPXM1 ADAMTSL1 CLTCL1 LOC285889 MAS1 MXRA5 PHETA2 TYRO3P MPP3 LCE3A TAFA2 KRTAP4-12 DNM3 MIR4514 IFNB1 DCC ZNF841
SNORD114-28 ISL1 SNORA50C CYP1A1 ACTL7B GRHL2 SSTR2 ABCC8 OR1F2P MIR3185 PBOV1 ZNF649 H4C16 LOC641365 SNAR-E OR4K17 SLFN13 ADRA2B CSMD2 FLT3 CDKN2A-AS1 ACY3 PM20D1 HLTF ESRRB
PAX5 ADAP2 EIF5 APOBEC3A SDR42E1 ZNF140 AQP9 LOC284661 LOC728716 C10orf71 SFT2D2 ZNF432 CADM1 TASOR AIP CSGALNACT1 EMX1 TMPRSS3 BARHL1 GPR20 TF KRTAP19-4 RAB37 OAS3 C1orf94
ARMC3 SUN5 FBXO10 MIR3123 ATP5MC3 DORIP1 NKX2-3 ALX1 NEUROG2 NDUFA6 PKDREJ TRHDE BRINP1 ZNF436-AS1 KHNYN GYG2P1 WWP1 THAP7 ZNF256 DYNLRB2 MIR299 HMGCS1 LOC100128554 CCDC71 HHIPL1
MIR4535 SCAND3 GHSR OR2F1 NKX2-4 SLC15A1 PCDHA3 PLD4 CCL22 TFIP11 COL9A1 SNORD114-15 NUP210P1 CD7 TMEM185B OVGP1 XIST CACNG4 MIR205HG KRT83 RCN1 SRY FLJ43390 NPY CCDC71L
CSNK1A1L VANGL1 SLFN11 CAMK1G KRTAP22-2 HPD ZFPM2 AHSP OR2T6 SOX30 SCML4 SRD5A2 ASB2 CHMP3 CENPBD1P TARM1 LRIF1 VPS37B TTC16 SH2D3C KRTAP19-1 MMP7 ZNF765 NLRP3 SNORD113-6
MIR548F4 KLRD1 ZFP37 PDGFC FSIP1 NEK5 SPAG6 ZNF772 SLC16A8 PAPPA2 MIR100HG LOC285629 ZNF883 GRK1 LOC440925 PCDHB9 LOC400958 VRK1 TSPAN18 PAX4 ZNF7 KRTAP22-1 ZNF669 TCF20 DCANP1
ADAMTS1 C19orf38 DSCR8 DPYS TRAF1 GNL3L MOXD2P TEX2 LOC147804 SNORD83B LRP2BP ARHGEF7 PRDM13 FREM3 GUCY2D ASIC2 SH2D4A LOC730091 CRACDL PCK1 FHL2 PTGDR ARHGAP30 OR4K13 IQCF4P
SNORA59B ATF7IP2 LINC00304 RPL12 FCN1 ZNF71 NPY1R SNORD114-29 RYR2 RASGRP4 GSTA5 OR9G9 MIR211 SLC25A24 NEURL1 HSP90AA4P EIF4A3 NHLH2 ANKRD31 SNX32 H3C8 MIR4274 PFKFB2 PECAM1 FLJ43879
CYP17A1 SCN4A SPATA13 BHLHE22 OR2K2 PDZD8 KCNG2 ZNF347 KRTAP1-1 ADCYAP1 RNF126P1 PTGER3 CLDN14 RBMY2FP PEX11A SNORD114-22 LOC283761 ZRANB2-AS1 TM4SF19-DYNLT2B MIMT1 PEG10 DCLK1 ZNF679 MTLN TMEM97
SNORD115-2 MIR874 ANKRD34C TFAMP1 REG1CP LOC100506888 SSUH2 MIR658 TNK1 OR4C3 ZNF284 LOC100129427 HAND2 SLC35F6 PPCS PGBD1 GSC2 C2orf72 ETNK1 SH3GL3 LOC100506025 TMEM26 MIR4681 B4GALT1 CFAP90
H2BC14 LUZP6 CPEB4 ZNF69 CXCL14 SLC13A5 ACKR2 PLCG2 OR1J4 RAD51C NKX2-6 FZD2 SCGB1C1 WDR74 RALGPS1 ANTXR2 ZNF225 IL3RA REG1A LHFPL2 BHMT LINC01630 CAMP ZNF611 RUNDC3B
ADAMTS8 SNORD114-17 RPSAP52 MIR548Y MTMR1 KCNMB2 TUB HUS1B SLC32A1 LOC100506190 ZNF879 LOC148824 ACTBL2 LOC388906 NR1I3 MMP1 EGR4 SNORA11B ADAMTS18 COX7C TLR2 AKAP19 KRTAP19-3 ZNF577 PON1
MIR208B INMT-MINDY4 SNORD115-1 HTR1A SH3GL2 ZNF860 IRS1 LOC646627 SNORD114-19 CXCR2P1 SNORA70C IGFBPL1 R3HCC1 YOD1 GUCA2B RARRES2 MIR3910-2 ZCCHC12 FOXE1 PPP1R2B CRIPAK MIR1247 NEUROD1 GPR101 KRTAP10-3
ZNF880 KRTAP10-5 SH3TC2 C3P1 LOC157273 CCDC81 ANKFN1 LOC150935 SNORD113-1 MCF2L COX17 ANPEP GPR87 MIR4294 MB TMED1 CERS6 REG3A OR2AT4 ZNF695 COCH MIR548AN SLFN12L ZNF345 DCLK3
ZFAT-AS1 ADARB2 RPA2 PYGO2 CYP4F3 HSD11B1 LOC338862 TRIM36 PRSS1 VAC14 LOC728752 ESYT3 OR2V2 SNX16 OAS1 LOC100129550 MIR4273 MIR4262 EGFL6 MIR4480 MIR129-1 SNORD116-28 MIR3910-1 TEKT3 PARP1
RGS14 MRGPRG OCSTAMP LRRC14B FBLN1 EPHA3 IL2RB CDA SLC18A3 DCAF4L2 TIFAB OR10H4 GCNT3 CYP2J2 MIR523 ZIC5 GPR88 OR2T1 LOC574538 KRT20 SPAM1 KRTAP12-4 ASCL1 LCE5A CERK
PIWIL4 TXNL1 OR1N2 MED4 MIR518F OR5D14 LOC283738 RASEF SNAP91 TMEM108 KCNIP1 CKMT2 TMED10P1 MACROD2 ADAMTS2 ZNRF4 ZNF280B OLIG1 PKNOX2 PCAT19 FAM153CP SNRPB2 LINC01565 KRTAP10-7 ACP6
LOC284578 ZNF808 REM1 LINC00652 KRTAP12-2 APLNR KCNJ4 LOC100506085 PRR34 LRRC3 SNORD115-8 PRR23C NMBR RAB3D TMEM200C ZNF8 GSS OR10AD1 C9orf152 MYO1B MPZL3 CXADR MIR4290 MIRLET7C CD24
RBMY1A3P DCAF12L1 UCN3 OR2C1 EIF3M NLRC5 SDC2 EFCAB13 TRAF4 SPATA31D1 ITGA11 SUCLG2 RABGGTA ZNF850 EDAR CDPF1 H4C5 KRTAP12-1 KLRC1 COL6A2 ERVV-1 SCN2B MIR205 RLN1 CPNE4
SLC27A2 CILP SUMO3 TNFRSF9 ADM2 DCAF17 CCDC63 NNMT DCLK2 KCNA3 OAS2 THAP7-AS1 DNAH8 BPIFB3 CACNB4 ASCC2 DMRTA1 MIR4302 SPATA31H1 PDZD2 ERICH6B VSTM5 LINC00102 H2AC14 SOX1
SNORD114-25 RPP30 WIF1 MIR3648-1 FOXI1 TRPA1 LIN28B ATG9B ZNF30 LOC100507600 EML1 LOC100506178 KRTAP12-3 ZNF75D MIR4743 MPZL2 GUCA2A H2BC10 PAX2 NFAM1 ZCCHC7 SIRAL2 RIPOR2 NEK2 HAS2
FRG1 LOC152742 HCN4 CSRP3 KRTAP19-8 GATA2 HAND2-AS1 NPBWR1 RLN2 LOC643037 RLBP1 LOC100506730 LOC100131138 PF4V1 SPRR2G SDHAF3 ZNFX1 MRGPRE RNF186 M1AP SERPINA12 MAP10 HCK LOC100131208 ZNF222
ATOH1 SYT13 LINC00670 PON3 RPS6KC1 ZNF568 FAM27E5 KIR3DL2 RGS22 LCE3B LOC144571 CTLA4 TFF2 EBLN3P SLC1A3 XBP1 LOC100134259 SNORD114-14 SNORA80A APRG1 SNORD12B TEX14 FATE1 SNORD12C MIR525
MIR4268 DNM1P35 PML ALX3 CCK IRS4 KRT25 UBE2S TP53AIP1 MAN2A1 LOC100293516 SMIM12 MIR27B PTPRG ZIC3 MRPS24 KRTAP9-8 MIR4307 CTNNBL1 ZNF331 TFF1 PRKACG ZMYND12 IFNW1 RASGRF2
CCDC177 AVPR1A SYNE3 SULF2 ZNF562 MIR296 PCDH8 LINC01121 TBXT LOC100144604 ADGRE1 LOC285084 LIPN KDM5D VAT1L SEPTIN3 ZNF2 CACNG5 RASGEF1B STXBP6 SNORA55 SHOX VCPKMT LOC100506023
